GO term: protein phosphatase 1 binding
Species: Macaca mulatta
Database: Gene Ontology annotations
Description: Binding to a protein phosphatase 1.
Identifier: GO:0008157
Parent terms: is a protein phosphatase binding
Aspect: molecular function
Evidence codes: IBA biological aspect of ancestor; IEA electronic annotation

Genes annotated directly (1):
- SH3RF2 (SH3 domain containing ring finger 2): enables, IBA; IEA

Genes annotated directly: enables, IEA (9):
- FER (FER tyrosine kinase)
- SMTNL1 (smoothelin like 1)
- TPRN (taperin)
- DYNLT4 (dynein light chain Tctex-type 4)
- PPP1R15B (protein phosphatase 1 regulatory subunit 15B)
- PHACTR4 (phosphatase and actin regulator 4)
- SHOC2 (SHOC2 leucine rich repeat scaffold protein)
- PPP1R15A (protein phosphatase 1 regulatory subunit 15A)
- KCNQ1 (potassium voltage-gated channel subfamily Q member 1)

Genes annotated directly: enables, IBA (9):
- PPP1R3A (protein phosphatase 1 regulatory subunit 3A)
- PPP1R3E (protein phosphatase 1 regulatory subunit 3E)
- PPP1R11 (protein phosphatase 1 regulatory inhibitor subunit 11)
- PPP1R3F (protein phosphatase 1 regulatory subunit 3F)
- PPP1R3D (protein phosphatase 1 regulatory subunit 3D)
- PPP1R3C (protein phosphatase 1 regulatory subunit 3C)
- PPP1R3G (protein phosphatase 1 regulatory subunit 3G)
- PPP1R10 (protein phosphatase 1 regulatory subunit 10)
- PPP1R3B (protein phosphatase 1 regulatory subunit 3B)
